Relations of Homo sapiens C22orf31 in curated interaction databases, through Pathway Commons

C22orf31 interacts with FBXO7 (BioGRID) [PMID 27503909]; HDAC1 (IntAct/BioGRID) [PMID 26186194, 28514442]; HDAC2 (IntAct/BioGRID) [PMID 28514442, 33961781]; LACRT (IntAct/BioGRID) [PMID 26186194, 28514442, 33961781].